Organism: Homo sapiens
Source: Harmonizome dataset WikiPathways Pathways 2024
Set type: pathway
Association: protein-pathway associations from curated pathways
Measurement: association by literature curation

Genes (60):
ACOXL, ANAPC1, ARF6, ARL14, BCL2L11, CHCHD5, CKAP2L, CSF1, CSF2, CXCL13, FBLN7, GAS6, GATA3, GRB2, IL1A, IL1B, IL1R1, IL1RAP, IL1RN, IL2, IL23A, IL36A, IL36B, IL36G, IL36R,
IL36RN, IL37, IL38, IL6, LGALS3, MAPK1, MERTK, NT5DC4, PLCG2, POLR1A, POLR1B, POLR1C, POLR1D, POLR1E, POLR1F, POLR1G, POLR1H, POLR2E, POLR2F, POLR2H, POLR2K, POLR2L, PSD4, PTK2, RAC1,
RGPD8, SLC20A1, SOCS1, SOCS3, STAT1, TMEM87B, TTL, TULP1, ZC3H6, ZC3H8

Set: 2q13 copy number variation syndrome
Link: https://www.wikipathways.org/pathways/WP5222.html
